Organism: Homo sapiens
Source: Harmonizome dataset Pathway Commons Protein-Protein Interactions
Set type: interacting protein
Association: protein-protein associations from low-throughput or high-throughput protein-protein interaction data
Measurement: association by data aggregation

Genes (112):
NPTN, GNB2, NDUFA7, THY1, DPYSL2, COX6B1, SYT2, UQCRH, NDUFA5, BASP1, YWHAG, YBX3, MMGT1, NDUFA12, NDUFA6, NDUFB5, LMAN2, PRNP, CYC1, NDUFS5, TSC1, FKBP8, MRPL13, COX6C, ENDOD1,
XRN1, UBE2DNL, UBC, COX5A, NDUFB3, NDUFS2, NDUFA8, EPB41L3, NDUFV1, SIRPA, CD59, DIRAS2, NDUFV2, UQCRC2, VDAC1, ERLEC1, NDUFA9, COX4I1, NTM, GNB1, NEGR1, UQCRC1, GNAZ, MTARC1, TPP1,
LIG4, VDAC3, HTT, STXBP1, SLC6A1, COX5B, PLSCR1, CA4, STX1B, NDUFS7, GPM6A, NDUFS4, CKAP4, TXNDC5, FBN2, VDAC2, STOML2, SLC25A12, SYP, GFAP, NDUFS3, KIAA2013, STX1A, NDUFB8, NDUFC2,
LMAN1, COXFA4, COX6A1, NDUFS8, RAC1, NDUFA10, TOMM40, NRF1, ALDOC, SEL1L, NDUFS1, NDUFB7, NDUFA11, NDUFV3, PDIA3, CNP, PHB2, CNTN1, UPF1, OPCML, NDUFA13, UGGT1, VCP, NDUFA2, HTR2A,
PRDX4, SNAP25, NDUFB11, GNAO1, SEPTIN7, PLP1, NDUFB9, CLTC, NDUFS6, FBXO6, PHB1, LANCL1

Gene list: NDUFB10
NADH dehydrogenase (ubiquinone) 1 beta subcomplex, 10, 22kDa.  (NCBI Entrez Gene Database, 4716)
Link: http://www.ncbi.nlm.nih.gov/gene/4716
